Organism: Homo sapiens
Source: Harmonizome dataset CCLE Cell Line Gene CNV Profiles
Set type: cell line
Association: gene-cell line associations by copy number variation of gene across cell lines
Measurement: copy number variation by microarray

High copy number (1043):
ZPBP, MRPS17, LOC100132077, POM121L9P, LINC02167, POM121L12, GRB10, NIPSNAP2, LINC01446, SLC71A2, SNORA15, SPIN3, CABIN1, PGGT1B, IKZF1, LOC146481, CCT6A, RNA5SP411, SUSD2, SUSD3, SPECC1L, SPMIP7, ZNF713, DDC-AS1, UPB1,
SEPTIN14, FIGNL1, CCDC112, GGT5, LOC100130700, ADORA2A-AS1, ADORA2A, PSPH, DDC, COBL, SLC2A11, MIF, MIF-AS1, DERL3, SMARCB1, CSE1L, SEMA6A, ATG12, LVRN, ARL14EPL, PHKB, DDT, DDTL, GSTT2B, KLF5,
COL4A1, FKBP9P1, FKBP9, VSTM2A-OT1, VSTM2A, LOC100192426, LINC00992, EGFR-AS1, NBDY, TMED7, CDO1, TICAM2, FEM1C, TMED7-TICAM2, LOC283914, HPVC1, KLF12, ROCK1P1, AP3S1, USP14, THOC1, COLEC12, LINC00470, SEC61G, KCNB2,
VOPP1, LANCL2, TCERG1L, EGFR, ARFGEF2, ADCYAP1, TYMS, CLUL1, TYMSOS, YES1, LOC613037, CORO1A, CETN1, CHCHD10, C22orf15, MMP11, VPREB3, ZNF70, SHCBP1, COMMD10, ENOSF1, CTF1, FBXL19-AS1, BCL7C, MIR762,
MIR4519, ORAI3, FBXL19, ANKRD26P1, GUSBP11, IGLL1, RGL4, ZDHHC8BP, CES5AP1, ABCC12, TLCD3B, FIMP1, ALDOA, DOC2A, HIRIP3, INO80E, TAOK2, TMEM219, NETO2, HDIP1, SLC7A5P1, SPN, QPRT, C16orf54, LOC100130849,
PTPRM, MYLK3, VPS35, ORC6, ABCC11, GPD2, LOC100862671, LOC730183, LRRC37A2, PRSS53, ZNF646, VKORC1, ZNF668, STX4, HSD3B7, STX1B, SETD1A, NSF, GDPD3, MAPK3, YPEL3, TBX6, PPP4C, APLNR, P2RX3,
SSRP1, CNOT12, SMG1P5, TUFM, MIR4721, CD2BP2, KIF22, ZG16, MAZ, PRRT2, CDIPTOSP, CDIPT, PAGR1, MVP, SEZ6L2, ASPHD1, KCTD13, ZNF629, GPT2, DNAJA2, TGFB1I1, SLC5A2, ITGAD, ZNF843, COX6A2,
ARMC5, PRSS8, PYCARD, FUS, PRSS36, KAT8, TRIM72, PYDC1, BCKDK, ITGAX, ITGAM, ZNF267, YBX3P1, AHSP, CLUHP3, RUSF1, KRABD5, ERMN, MARCHF7, CD302, PHKG2, RNF40, CFAP119, SNORA30, SRCAP,
FBRS, WDSUB1, ACVR1C, SCN7A, PRG3, ATXN2L, TTC21B-AS1, LOC100506124, TTC21B, SCN1A, DEFB129, DEFB128, DEFB132, DEFB126, TRIB3, ZCCHC3, SOX12, DEFB127, NRSN2, RRN3P2, NFATC2IP, MIR4517, CD19, RABEP2, LRRC55,
FBXW4P1, GRB14, GCG, IFIH1, FAP, DPP4, GCA, ITFG1, TBR1, FBXL9P, TMEM208, METTL4, CBX3P2, NDC80, EMILIN2, XPO6, SBK1, GALNT5, CYTIP, HSF4, MATCAP1, NOL3, FBXL8, EXOC3L1, TRADD,
B3GNT9, ELMO3, E2F4, MIR328, PHAF1, IL27, CLN3, APOBR, NUPR1, SGF29, SULT1A2, PSMD14, DKFZp434L192, SULT1A1, MIR4785, BAZ2B, DAPL1, SLC4A10, ZNF785, ZNF764, ZNF688, ZNF689, LOC727896, LPIN2, LOC650226,
ACVR1, TBC1D10B, FIGN, CSRNP3, MIR3976HG, GALNT3, RNU6-53P, MIR3976, TMEM200C, VPREB1, RAB36, SIRPD, RBCK1, TCF15, CSNK2A1, SRXN1, SLC52A3, TBC1D20, SPNS1, LAT, TANC1, BCR, SNORA70F, DRICH1, FKBP1A,
SDCBP2-AS1, FKBP1A-SDCBP2, SDCBP2, SNPH, NSFL1C, SIRPB2, C20orf202, TMEM74B, PSMF1, FAM110A, ANGPT4, DCTPP1, SEPHS2, LRRC30, GNAO1-AS1, SEPTIN1, MYL11, ZNF771, LOC283856, LAMA1, LINC00668, KCNH7, PDP2, CDH16, CA7,
RRAD, CES2, CES4A, CIAO2B, CES3, RSPO4, MIR3147, TRIM36, GUSBP10, ZNF479, ZNF716, UPP2, CBFB, NAXD, TANK, CARS2, RAB20, PLEKHG4, FHOD1, SLC9A5, CCDC148-AS1, SCN3A, MIR4317, LINC01387, CCDC150,
LOC100130452, MIR3935, SLC38A11, ARHGAP28, PLA2R1, LINC00526, LINC00667, AKAIN1, ZBTB14, EPB41L3, PKP4, FLRT3, CCDC102A, COQ9, POLR2C, DOK4, CCL17, CIAPIN1, CCL22, CX3CL1, BMS1P20, TRIM16L, COL4A2-AS1, ADGRG5, MACROD2-AS1,
RAD21L1, ZNF768, ZNF747, CPNE2, COL4A2, SLC12A3, CETP, HERPUD1, NLRC5, SH2B1, LOC100289092, ATP2A1, NDUFAF5, KIFC3, ZNF48, NAE1, SCRT2, CDH5, LINC00920, NSFP1, BEAN1, TK2, DLGAP1-AS3, CHCHD2, NUPR2,
PRR14, HSD11B2, MYOM1, CCDC148, C2orf66, MT1F, MT1B, MT1X, MT1H, MT1G, MT1IP, MT3, MT4, AMFR, NUDT21, OGFOD1, BBS2, MT2A, MT1L, MT1M, MT1E, MT1A, MT1DP, MT1JP, SMCHD1,
ZNF518B, GTF3C3, PGAP1, STK17B, KATNB1, C20orf96, CES5A, DRC7, PSME3IP1, ITGB6, RBMS1, ADGRG3, ADGRG1, SCN9A, ESF1, RSPRY1, ARL2BP, MIR148A, SCN2A, USB1, ZNF319, MMP15, CFAP263, SPMIP8, CFAP20,
CLNK, CNGB1, MIR138-2, MIR4518, ITGAL, SEL1L2, SETD6, NUP93, NDRG4, GINS3, SNORA50A, SNORA46, SLC38A7, GOT2, SNX10, KCTD19, ZDHHC1, TPPP3, CBX3, KIAA0087, LINC02860, HNRNPA2B1, NFE2L3, LOC441204, SKAP2,
TERB1, BTBD3, CYCS, NPVF, CMTM2, CMTM3, CKLF, CMTM1, CKLF-CMTM1, SPMIP4, EDNRB, GNAO1, LINC00331, ATP6V0D1, MYL12B, MYL12A, ISM1, ISM1-AS1, SPTLC3, DNAH7, MIR3665, SCEL, HAO1, DLGAP1-AS1, TMX4,
TGIF1, LINC00446, SLAIN1, PLLP, MIR572, HS3ST1, PRSS54, SH3PXD2A, DEFB125, ACOD1, BTF3P11, L3MBTL4, CSNK2A2, MAFB, JAG1, LOC339568, APOOP5, CNOT1, LRRC36, LAMP5, MKKS, SNAP25, ARB2A, SACK1D, SLX4IP,
DYNC1LI2, PPP1R16B, IRX3, FBXL3, CLN5, MYCBP2-AS1, OR4C11, CMTM4, NDFIP2-AS1, RBM26-AS1, SLC39A10, MOB4, HSPD1, HSPE1-MOB4, HSPE1, COQ10B, SF3B1, POU4F1, OBI1, STN1, TASP1, HECW2, LRRC37A, CASC16, DHX35,
KCTD12, GNAZ, RSPH14, MYCBP2, COBLL1, LOC643802, AKTIP, LINC00273, LOC339593, IRX6, MARS2, MMP2, SLC2A9, ANKEF1, SNAP25-AS1, NSUN3, SALL1, PAK5, DACH1, RBM26, ARL17B, NDFIP2, LPCAT2, CAPNS2, RFTN2,
SPRY2, CNEP1R1, HEATR3, IRX5, CRNDE, CTAGE11P, TOX3, RPGRIP1L, DLGAP1, CYLD, NOD2, SNX20, TUBGCP3, LINC00381, LOC606724, SLX1A-SULT1A3, SLX1A, SLX1B, LOC388242, BOLA2, LOC613038, SULT1A4, SULT1A3, BOLA2B, SLX1B-SULT1A4,
KRT17P5, UCHL3, DHFR2, LINC00347, LMO7DN, LINC00919, ATP11AUN, LINC02911, ANKRD44, CBLN1, C16orf78, SLC6A2, CES1P2, HHAT, EMILIN3, LPIN3, PLCG1, LMO7, PLCL1, TOP3B, NKD1, SMG1P2, OR4C6, STX19, BOLL,
FTO, OR4C15, TGM6, SNORD119, SNRPB, TGM3, MIR3138, LINC01433, PRNP, ADRA1D, ARL13B, SLC4A11, ITPA, OBI1-AS1, DLGAP1-AS5, TBC1D4, POM121L1P, GGTLC2, TENT4B, PRNT, PRND, OR4C46, HCN1, FAM106A, PRAME,
CPXM1, C20orf141, PCED1A, TMEM239, EBF4, VPS16, PTPRA, MIGA1, OR4C16, TOP1, MZT1, N4BP1, DIS3, BORA, FUBP1, NEXN, SLC23A2, RASSF2, OR4A15, ZNF343, MIR1292, NOP56, SNORD86, SNORD57, SNORA51,
SNORD110, SNORD56, IDH3B, ADCY7, BRD7, ARL17A, TMC2, PPM1F, PCNA, PCNA-AS1, TMEM230, SPEF1, CDC25B, CENPB, SMOX, MIR103B2, LOC643406, MIR103A2, ADAM33, GFRA4, LINC00658, ATRN, SIGLEC1, GSTT4, WDR1,
LINC00654, CLDN5, DNAAF9, CDC45, AP5S1, CDH11, ZNF423, DDRGK1, LZTS3, CHD9, FASTKD5, UBOX5-AS1, UBOX5, AVP, OXT, MRPS26, GNRH2, ZNF280A, ZNF280B, LOC648691, LOC642366, MAVS, OR4A5, CHD6, OR4S2,
TMEM121B, LINC00922, MIR548I2, TRIM51HP, DRD5, TRIM48, OR4A16, BID, BCL2L13, COMMD6, PIBF1, CDKL4, HDHD5, HDHD5-AS1, ADA2, CECR3, PANK2, PROKR2, ADISSP, HSPA12B, SIAH1, LOC100507577, LONP2, IL17RA, RNF24,
CECR2, SIRPA, PDYN, ATP6V1E1, GPCPD1, SIRPG, ISL1, LOC100289473, BMP2, LINC00895, LGALS9C, CHGB, LRRN4, TRMT6, FERMT1, CRLS1, MCM8, SHLD1, IGLL5, GAB4, STK35, MIR3198-1, USP32P2, MAP4K3, CDS2,
P3H2, OR4P4, YPEL1, KLHL41, BBS5, FASTKD1, MAPK1, ZHX3, HSFY1P1, MIR650, CECR7, CBR3, MIR301B, MIR130B, YDJC, PPIL2, SDF2L1, CCDC116, LOC728730, CFAP210, PHOSPHO2, PPIG, CERS6-AS1, DHRS9, PROS1,
CBR3-AS1, DUX4L4, GP1BB, SEPTIN5, SEPT5-GP1BB, RTL10, SPC25, NOSTRIN, G6PC2, ABCB11, UBE2L3, PEX26, LY75, LY75-CD302, DOP1B, SLC25A18, SLC25A1, CDH8, CLTCL1, MIR185, FRG2, TBX1, GNB1L, GPHN, MIR4761,
ARVCF, KLHL23, PHOSPHO2-KLHL23, LRP2, MICAL3, MRPL40, TXNRD2, JMJD1C-AS1, MIR1296, PLCB1, C22orf39, UFD1, CCT8L2, TPTEP1, MIR548W, WFDC8, WFDC6, SPINT3, EPPIN, EPPIN-WFDC6, TSSK2, ESS2, GSC2, XKR3, TUBA8,
TRMT2A, MIR3618, MIR1306, DGCR8, TANGO2, DGCR6, FLJ41941, DGCR11, SSB, METTL5, MIR648, PLCB4, WFDC3, DNTTIP1, UBE2C, ZSWIM1, SPATA25, NEURL2, TNNC2, WFDC9, WFDC10A, WFDC11, ZSWIM3, PLTP, CTSA,
PCIF1, ACOT8, WFDC10B, WFDC13, SNX21, DGCR5, LOC100133286, PRODH, WFDC2, KRTAP9-8, LOC284865, LINC00896, LINC01124, SP5, ZDHHC8, LOC388849, RANBP1, REEP3, HIRA, DGCR2, UBR3, SYS1-DBNDD2, DBNDD2, SYS1, TP53TG5,
COMT, PIGT, JMJD1C, ANKRD62P1-PARP4P3, STAT1, SLC35H1, CDH22, MMP9, MIR1286, KRTAP9-3, CD40, GORASP2, GAD1, SCP2D1-AS1, SCP2D1, LOC100270804, LINC00652, ZNF334, ZNF663P, OCSTAMP, ELMO2, MKRN7P, RIN2, NAA20, ADAMTS7P1,
GOLGA6L10, MATN4, RBPJL, SDC4, NABP1, SPINT4, SLC13A3, TP53RK, SLC2A10, DZANK1, LINC00851, MIR3192, POLR3F, RBBP9, TOMM34, STK4-DT, YWHAB, PABPC1L, SEC23B, SMIM26, OSER1-DT, JPH2, OSER1, DTD1, DCAF17,
METTL8, OVOL2, TLK1, KAT14, PI4KAP2, PET117, MYO3B, ZNF335, R3HDML, MGME1, SNORD17, SNX5, LOC100130264, TGIF2LX, NEMP2, STAT4, DGCR6L, CRNKL1, RIMS4, KCNK15, CCN5, B3GALT1, PARP8, EMB, L3MBTL1,
SGK2, GLS, IFT52, GTSF1L, MYBL2, PCGEM1, CYBRD1, WFDC5, KCNS1, STK4, GDAP1L1, SRSF6, CAVIN2, LINC01260, MFSD6, SLC12A5, RTN4R, FITM2, CPXCR1, BANF2, ADA, PKIG, SLPI, MYO1B, INPP1,
CHRNA1, MIR3680-1, MIR3680-2, SLC24A3, MIR3646, WFDC12, PI3, SEMG2, SEMG1, ZXDA, USP24, ANKAR, TTPAL, SERINC3, SPEN-AS1, NAB1, NCOA5, SYK, TMEFF2, BFSP1, HNF4A, WIPF1, SLC25A12, DYNC1I2, MYO16-AS1,
ZNF74, KLHL22, OSGEPL1, ASNSD1, SLC40A1, ORMDL1, KIZ, RPS6KA6, PMS1, KLHL4, P2RX6, SLC7A4, P2RX6P, FAM133A, NAP1L3, LRRC74B, RAPGEF4-AS1, HIBCH

Low copy number (721):
PGRMC2, SNORA41, ICOS, NRP2, GCSHP3, UBE2MP1, SGO2, SUMO1, AOX1, CTLA4, TMEM237, PLEKHM3, CRYGD, CRYGC, LOC100130451, ERCC6, ARPC2, CPO, CD28, QRSL1, CDK15, AAMP, CRYGA, CRYGB, TRAK2,
DRC4, SNORD11, NDUFS1, CASP8, MIR3130-2, TMBIM1, NBAS, CMKLR2, IDH1, SNORD11B, MIR4775, CATIP, SNORD51, OR4K5, INO80D, PNKD, AFG3L1P, CXCR1, MAP2, CXCR2, CFLAR-AS1, KCNJ6, MAIP1, GAS8-AS1, KANSL1L,
KCTD18, GSTO2, FZD5, FZD7, GPBAR1, CCNYL1, NDUFB3, FAM117B, LOC100507140, MIR4776-2, BZW1, LOC285484, MIR4776-1, CXCR2P1, SNORD70, METTL21A, NOP58, URAHP, ADAM23, MIR3130-1, LOC200726, EEF1B2, HYCC2, RPE, CREB1,
CFLAR, IDH1-AS1, FAHD2B, ACADL, PRDM7, WDR12, RAB6A, STRADB, MYL1, CARF, RUFY4, TYW5, DBNDD1, FASTKD2, MCM3AP-AS1, FTCD, TNS1, SPATC1L, COL6A2, CYP20A1, DIP2A-IT1, LSS, COL6A1, LINC00898, MAPK8IP2,
LOC284933, LMF2, NCAPH2, MIR3201, SCO2, MIR4535, MIOX, ADM2, ZBED4, LOC90834, HDAC10, BRD1, MAPK12, ALG12, SYCE3, KLHDC7B, TUBGCP6, IL17REL, PIM3, LCORL, PANX2, BARD1, SYT5, SATB2-AS1, SATB2,
LANCL1, UNC80, ZDBF2, CPS1-IT1, CPS1, COL25A1, ICA1L, ORC2, PPIL3, CLK1, NIF3L1, MPP4, RPL37A, IGFBP5, LINC01963, PECR, TMEM169, XRCC5, LINC00607, CTDSPL, MIR2355, OSGIN1, ABI2, RAPH1, LINGO2,
LMTK1, MCM3AP, C21orf58, YBEY, C2orf80, AOX2P, PTH2R, ARSA, MIR548F2, MEGF10, PIR, CHKB, PIKFYVE, RTN4IP1, PCBP3, MDS2, ACR, MAPK11, SHANK3, CATSPERT, SPATS2L, ATIC, MDH1B, MOV10L1, FN1,
CHKB-DT, CASP10, VWC2L, VWC2L-IT1, C2orf69, ARIH2OS, ARIH2, SLC19A1, DIRC3, KLRB1, ZNF385D, SENCR, FLI1, KCNJ1, NFRKB, APLP2, KCNJ5-AS1, TMEM45B, ADAMTS15, ST14, ZBTB44, PRDM10-DT, PRDM10, STX18-AS1, IGFBP2,
TNP1, HACD1, NEBL-AS1, MIR1915HG, MIR1915, NEBL, MIR4675, SKIDA1, ARL5B, NSUN6, ST8SIA6-AS1, ST8SIA6, TRDMT1, NECAB2, KCNJ5, PCNT, LRRC20, GLIS3, TYMP, FLACC1, PIR-FIGF, ALS2, LOC100507443, ARHGAP32, XIRP2,
SNX19, TLE4, VPS13A-AS1, FOXB2, CEP78, PCA3, PSAT1, RFK, RPSAP9, MIR548AU, VPS13A, C9orf40, CARNMT1, ZFAND5, GDA, ALDH1A1, FLJ20518, PGM5-AS1, SLC39A12-AS1, TAFA4, SMARCAL1, S100B, VIM, GOLGA8A, PLXNB2,
MLLT10, TNKS, RBMY3AP, IKZF2, SHROOM2, MLC1, FTCDNL1, BARX2, MIR204, PXDNL, TRPM6, C9orf57, PABIR1, PRKACG, TMEM252, NBEA, ANXA1, BMPR2, TRABD, SELENOO, CD46, PLGRKT, GALNT17, PAPPA, DENND6B,
PTAR1, CFAP95-DT, MAMDC2-AS1, SMC5-DT, SCARA3, ADAD2, CRELD2, RORB, ADAMTS8, CEMIP2, ABHD17B, GNAQ, NMRK1, ENTREP1, BANCR, PGM5, BAGE, ABCA12, PPIE, SMC5, KLF9, DIP2A, ARSL, SBF1, PRMT2,
C9orf85, MREG, TP53AIP1, DAZ2, ETS1, MIR876, MIR873, LOC728323, RCL1, CASC15, NBPF6, ARSD, EPAS1, MIR3667HG, PPP6R2, TTTY18, TTTY19, RP1L1, APC, SLC39A12, RBM11, IL1RAPL1, PPFIBP1, BEND3P3, BMP8B,
OXCT2, LOC441454, CFAP95, FARS2, OSTF1, TJP2, RRAGA, SPAG16, LIPI, SNED1, SNAPC3, SCARNA8, PRUNE2, PLPP6, APOL4, SGSM3, RPS6, PLIN2, GNA14, ESRRG, KLF7, MIR1233-2, MIR1233-1, MARCHF4, UHRF2,
IL33, RANBP6, MIR4665, TPD52L3, MLANA, ABCG2, ERMP1, CDC37L1, HAUS6, FAM95A, CACNB2, MIR3152, DHRS4L2, LILRA3, GALC, PI4KAP1, TMEM191B, CD274, RIMBP3, CER1, STAM, BRD10, PDCD1LG2, RIC1, GLIS3-AS1,
ANKRD20A8P, TEKT4, LOC442028, NRG1, DENND4C, USP32P1, TMC1, LINC01235, TRPM3, DMAC1, MPDZ, MIR3186, AKR1C2, ERBB2, ACER2, MIR4740, PSIP1, MAL, KCNIP3, PROM2, SPATA6L, ZDHHC21, DYTN, FXN, FAAP100,
TMEM105, LINC00482, BAHCC1, CHKB-CPT1B, CPT1B, ZNF2, ZNF514, MRPS5, LOC389705, TRIM43, GCNT1, SLC35B4, TTC39B, FSCN2, ACTG1, LINC00583, DAAM1, FRMD8P1, LAS1L, SNX29P2, TRIM43B, FAHD2A, TYRP1, CCDC171, YIPF6,
CNTNAP5, DUSP2, TMEM127, CIAO1, ASTL, SNRNP200, STARD7-AS1, STARD7, ITPRIPL1, GPAT2, ADRA2B, FAHD2CP, PRAMEF10, PRAMEF4, ARID5A, NEURL3, CHMP6, PIP5K1B, EIF4A3, CBX4, CCDC40, VLDLR, PUM3, KCNV2, VLDLR-AS1,
BAIAP2-DT, TEPSIN, NDUFAF8, ENPP7, MIR4739, ROR1, ZC3H12B, CCDC137, TSPAN10, PDE6G, OXLD1, EFNB1, NPLOC4, NALF2, SLC1A1, NCAPH, MIR3127, CNNM4, ANKRD39, ANKRD23, CNNM3, LMAN2L, FER1L5, KANSL3, SGSH,
GAA, CARD14, CBX8, PARD3B, RSU1, SFTPA1, CEP131, MIR3065, MIR657, MIR338, MIR1250, LIPC, ARL16, STARD8, PJA1, TPTE, MIR676, PVALEF, TAFA5, SEMA4C, FAM178B, ENGASE, MIR4730, ENDOV, SLC26A11,
CBX2, PTPRD, CUBN, AR, EDA2R, AWAT2, LURAP1L, PPP1R27, MCRIP1, P4HB, GCGR, SLC25A10, MRPL12, HGS, NPTX1, LOC100294362, DAZ1, CTAGE6, LRGUK, SLC38A10, MIR223, LGALS3BP, CANT1, C1QTNF1, C1QTNF1-AS1,
OTUD6A, BAGE4, BAGE3, BAGE2, LINC01310, ADAMTSL1, ARHGDIA, ALYREF, ANAPC11, SHISA6, TIMP2, CEP295NL, CCKAR, APBA1, ADCY3, CNTLN, AK3, NBEAL1, PYCR1, SIRT7, MAFG, MAFG-AS1, NPB, PCYT2, MYADML2,
USP36, SDR42E1, PGS1, CNTNAP2, RFX3, POTED, DYNLRB2, NOTUM, HSD17B2, GRM5, INSL4, CAV2, CAV1, XIST, TSIX, PLXDC2, PABPC1L2B, NAP1L6P, PABPC1L2A, NAP1L2, FAM226A, FAM226B, PCSK5, HEPH, SAXO1,
MAGT1, PGAM4, PGK1, CYSLTR1, COX7B, TAF9B, ASPSCR1, STRA13, DOCK8-AS1, LOC100129617, RLN2, TES, RNF213, COX5B, CHIC1, MAP2K4P1, RLIM, UPRT, ZCCHC13, MIR545, MIR374B, MIR374A, MIR421, MIR374C, FTX,
INSL6, SPRNP1, CDX4, MIR3156-3, VSIG4, MIR384, SLC24A2, VWA3B, CNGA3, DUS1L, RAC3, GPS1, DCXR, GLDC, LRRC45, MIR101-2, FASN, MAF, SLC16A2, JPX, SYCE1, MIR548F4, TEX19, CD7, UTS2R,
PHKA1, CENPN, CMC2, FGF16, ATP7A, NTM, MIR4720, RFNG, TXNDC9, LYG1, C2orf15, LIPT1, NFIB, MDFIC, SLC16A3, NEXMIF, DMRT2, SECTM1, CSNK1D, ATMIN, GCSH, RTL3, PCLO, ACTR1B, ZAP70,
COA5, UNC50, MGAT4A, DMRT3, EIF5B, REV1, LYG2, MRPL30, MITD1, TSGA10, CYTH1, PDCL3, CHST10, LINC00891, LOC100132741, FREM1, FOXN3, TENT5D, MIR3666, BAIAP2, MSN, C16orf46, LPAR4, OPHN1, GAN,
ATRX, C2orf92, DMRT1, MPHOSPH6, POU3F4, LONRF2, NMS, PBDC1, RLN1, TTC3P1, MAGEE2, ZDHHC15, ABCB7, OGT, INGX, TAF1, OGFOD3, RPS4X, CITED1, MIR548M, BCO1, P2RY10, MIR4328, TMEM131, BNC2,
MIR4772, IL18R1, IL18RAP, IL33R, CNOT11, RPL31, SNORD89, RNF149, TBC1D8, MIR5696, MAGEE1, KIF4A, GCNA, PDZD11, CXCR3, RAB41, GDPD2, ARR3, SLC67A2, TMEM182, SLC9A2

Gene list: KYSE520
disease: carcinoma, squamous cell (Cell Line Ontology, CLO_0007136)
